IGR-39
Homo sapiens, Enrichr library DepMap WG CRISPR Screens Broad CellLines 2019

Set type: genes whose CRISPR knockout reduces the fitness of a cancer cell line
Resource: https://depmap.org/

Genes (316):
AAAS, ABHD17A, ABT1, ACD, ACOT12, ACSL3, ACTR3, ACTR5, ADAM11, ADNP, ADPRS, ADSS2, AGBL4, AGO1, AGRN, AKIRIN1, AMFR, ANKRD11, ANKRD31, AP1G2, ARID3A, ARMH1, ARPC2, ASNS, ASPM,
ASS1, ATAD3B, ATP23, ATP6V0D1, ATXN7L3, BAZ1B, BBLN, BHLHA15, BICDL2, BLTP2, BMPR1A, BRAF, BRD2, BRD8, BRIP1, C16orf86, C17orf58, C19orf38, C1orf159, C3orf38, C8orf33, CA7, CAMKK2, CAND1, CBLN1,
CCDC102A, CCND3, CCNF, CCNL2, CCP110, CDH5, CDK4, CEP152, CEP97, CERS2, CHLSN, CIMIP2A, CIZ1, CLCC1, CLPS, CLTB, CNPY4, COG6, COP1, COX19, COX6A1, CPLANE2, CSDE1, CTBP2, CTC1,
CTDNEP1, CYFIP1, DCDC2B, DDN, DDX19B, DERL2, DET1, DLST, DND1, DNM1, DPH2, DPH5, DPPA2, DPPA5, DTX2, DUSP4, DYNC1LI1, DYNC1LI2, DYNLT1, EAF1, EIF4E2, ELAVL1, ELMO2, ELOVL1, ERCC4,
ESPN, EXOC2, EXOC3L1, EXTL1, F2R, FAAP20, FAM229A, FANCF, FDX1, FGFR1OP2, FH, FLII, FOXK1, FOXL2, FOXM1, FPGS, FSAF1, FZR1, GALE, GGNBP2, GOLGA6L10, GPR137, GTSE1, HASPIN, HCFC1R1,
HCRTR1, HES3, HES7, HNRNPA2B1, HNRNPCL1, HPCA, HSD11B2, ILK, INO80B, IPO5, IQCC, IRX3, ITGAV, ITGB5, KDSR, KHDRBS1, KIAA1143, KIF18B, KIF20A, KIF2C, KPNA6, KRTAP10-1, KRTAP10-9, LARP1, LARP4,
LCE1E, LCMT1, LCN10, LDB1, LEMD2, LIAS, LIN52, LINC02875, LMNA, LSM10, LST1, LURAP1, LUZP1, LYPLA2, MAPKAP1, MARCHF9, MARCKSL1, MCRS1, MED31, MGAT1, MMP17, MMP25, MPP3, MRM2, MSL1,
MT2A, MTRNR2L1, MYB, MYCBP, MZT2A, NAGLU, NDUFA9, NDUFB2, NKX2-5, NMNAT1, NSD1, NSMCE4A, NSUN4, NUDCD2, NUP50, NUP58, OGDH, OGFOD1, OPA1, OVCA2, PARN, PCDHA4, PCED1B, PDCL, PDZK1IP1,
PEF1, PEX1, PFAS, PFDN4, PGM3, PI4KB, POC1A, POLG, PPHLN1, PPIAL4D, PPIP5K2, PRAM1, PRAMEF12, PRAMEF17, PRAMEF5, PTMA, PTPN1, PTPRU, PXN, RAC3, RAD54L, RANBP3, RARRES2, RBM33, RFC1,
RHEB, RHOA, RHOF, RNF123, RPIA, RPL26L1, RRAD, SAMD4B, SAP130, SCAF4, SCARB1, SLBP, SLC16A5, SLC35E2A, SLC38A2, SLMAP, SLX9, SMPD3, SOCS3, SP2, SPAG5, SPDYE1, SREK1, SRRD, STK11,
STK40, STN1, STT3B, SUDS3, SYT15, SYT2, TAF1A, TBC1D28, TBL1XR1, TBP, TEAD1, TEAD4, TEKT2, TEPSIN, TIPARP, TLK2, TMCO6, TMEM240, TMEM82, TMT1A, TNFRSF12A, TOX4, TRIM49C, TRIT1, TRMT61A,
TRNP1, TSC22D2, TSSK3, TSSK4, TUBA4A, TUBG2, TULP1, TVP23C, TWF1, TYMS, UBALD1, UBE2C, UBE2J2, UBE2S, UBE2Z, UBIAD1, UGP2, UMPS, UPF3A, USH1G, USP24, USP6, UXS1, VDAC1, VPS4A,
VPS52, VPS54, WDR59, WDTC1, WRAP53, WWTR1, XPOT, XYLT2, YME1L1, YTHDF2, ZBTB39, ZBTB7A, ZC3H11A, ZFR, ZNF174, ZNF335
